# TG(22:5(4Z,7Z,10Z,13Z,16Z)/18:1(9Z)/18:4(6Z,9Z,12Z,15Z))

Organism: Homo sapiens
Source: Harmonizome dataset HMDB Metabolites of Enzymes
Set type: metabolite
Association: protein-metabolite associations by manual literature curation
Measurement: association by literature curation

Genes (34):
APOB, MGLL, DGAT1, LIPF, APOA1, LIPG, DGAT2, CPT1B, PNLIPRP1, P4HB, PNPLA3, MTTP, APOE, PNLIPRP2, APOA5, CES1, APOA4, PNLIP, CEL, LIPC, MOGAT3, CETP, CPT2, MOGAT2, PLB1,
SLC27A1, MOGAT1, LIPE, LIPA, PNPLA4, CD36, LPL, APOC3, CPT1A

Link: http://www.hmdb.ca/metabolites/HMDB54991
